aspartyl-tRNA aminoacylation
Arabidopsis thaliana, Gene Ontology annotations

The process of coupling aspartate to aspartyl-tRNA, catalyzed by aspartyl-tRNA synthetase. The aspartyl-tRNA synthetase is a class-II synthetase. The activated amino acid is transferred to the 3'-OH group of an aspartic acid accetping tRNA.

Identifier: GO:0006422
Parent terms: is a tRNA aminoacylation for protein translation
Aspect: biological process
Evidence codes: IBA biological aspect of ancestor; IEA electronic annotation

Genes annotated directly (3):
- AT4G26870 (Class II aminoacyl-tRNA and biotin synthetases superfamily protein): involved in, IEA; IBA
- AT4G31180 (Class II aminoacyl-tRNA and biotin synthetases superfamily protein): involved in, IEA; IBA
- AT4G33760 (tRNA synthetase class II (D, K and N) family protein): involved in, IBA
